# coronary disease

Organism: Homo sapiens
Source: Harmonizome dataset GAD Gene-Disease Associations
Set type: disease
Association: gene-disease associations curated from genetic association studies
Measurement: genetic association by data aggregation from genome-wide association and other genetic association studies

Thickening and loss of elasticity of the CORONARY ARTERIES, leading to progressive arterial insufficiency (CORONARY DISEASE).. Pathological processes of CORONARY ARTERIES that may derive from a congenital abnormality, atherosclerotic, or non-atherosclerotic cause.|Narrowing of the coronary arteries due to fatty deposits inside the arterial walls.|An imbalance between myocardial functional requirements and the capacity of the CORONARY VESSELS to supply sufficient blood flow. It is a form of MYOCARDIAL ISCHEMIA (insufficient blood supply to the heart muscle) caused by a decreased capacity of the coronary vessels. (Experimental Factor Ontology, EFO_0000378)

Genes (196):
ABCA1, ABCG5, ABCG8, ACE, ACTN1, AGTR1, ALOX5AP, ALX4, APOA1, APOA2, APOA4, APOA5, APOB, APOC1, APOC2, APOC3, APOC4, APOE, APOM, ASB2, ATP8B1, ATP8B4, AUTS2, BACH2, BCL2L11,
C2, C3, CAMTA1, CAPN10, CAT, CDH13, CDKN2A, CDKN2B, CELSR2, CETP, CFB, CFD, CFH, CLASP1, CLMN, CNNM2, CPB2, CRP, CSMD1, CTR9, CTSS, CWC27, CXCL12, CXCR4, CYBA,
CYP2C19, DENND1A, DNM2, DOCK6, DTNB, E2F4, EBF2, EDC4, EXOC3L1, EXT2, F2, F7, FGB, FMN2, FOLH1, FTO, G6PD, GCLC, GCLM, GCOM1, GHRL, GP1BA, GSK3A, GSTM1, GSTM3,
GSTM4, GSTM5, GSTP1, GSTT1, HHEX, HMOX1, HNF1A, HSPD1, ICAM1, IFNG, IGSF5, IL10, IL18RAP, IL1A, IL1B, IL1RN, IL6, IL6R, IL6ST, ITGA2, ITGA2B, ITGB3, KAZN, KCNJ11, KCTD12,
KIF26B, KLHL29, LAMC2, LDLR, LEPR, LGI2, LIPC, LIPE, LITAF, LPA, LPAR3, LPL, LRP1, LRP5, LTA, MAOA, MCTP2, MIA3, MMP26, MMP3, MMP9, MTHFD1L, MTHFR, MTR, MTRR,
MYD88, NDST1, NES, NEUROG3, NLRC5, NOS3, NRXN3, OPRM1, OR51A7, PAPSS1, PARVB, PCNX2, PCSK9, PDE10A, PDE4A, PDGFD, PHACTR1, PLA2G10, PLA2G7, PLEKHO2, PON1, PRDX5, PSMA6, PSRC1, PTPRD,
PTPRE, RALYL, RASSF3, RBBP4, RBFOX1, RNF130, RPA1, SAMM50, SELE, SELENOS, SELP, SEZ6L, SGCG, SIK2, SLC12A9, SLC30A8, SMAD3, SMARCA4, SOD2, SORCS3, SREBF1, STAB2, TBL1Y, TCF7L2, TFEB,
TGFB1, TGFB3, TIMP1, TLR2, TLR4, TMEM169, TNF, TNIK, TPRG1, UCP2, UCP3, USP9Y, UTY, VWF, WWOX, XRCC5, ZBP1, ZFHX3, ZNF202, ZNF580, ZNF581
